Organism: Homo sapiens
Source: Human Phenotype Ontology gene annotations

Genes with this phenotype in their diseases (19):
- ADAM17 (ADAM metallopeptidase domain 17): inflammatory skin and bowel disease, neonatal, 1 (OMIM:614328, 2/2); Neonatal erythroderma-autoinflammation-inflammatory bowel disease syndrome (ORPHA:294023, frequent)
- COL7A1 (collagen type VII alpha 1 chain): Localized dystrophic epidermolysis bullosa, nails only (ORPHA:158676, very frequent)
- CTSC (cathepsin C): Haim-Munk syndrome (OMIM:245010); Haim-Munk syndrome (ORPHA:2342, frequent)
- FZD6 (frizzled class receptor 6): nonsyndromic congenital nail disorder 1 (OMIM:161050, occasional)
- GJB2 (gap junction protein beta 2): KID syndrome (ORPHA:477, occasional)
- GJB6 (gap junction protein beta 6): KID syndrome (ORPHA:477, occasional)
- HPGD (15-hydroxyprostaglandin dehydrogenase): Isolated nail clubbing (ORPHA:217059, frequent)
- IKBKG (inhibitor of nuclear factor kappa B kinase regulatory subunit gamma): Incontinentia pigmenti (ORPHA:464, occasional); incontinentia pigmenti (OMIM:308300)
- ITGB4 (integrin subunit beta 4): epidermolysis bullosa, junctional 5A, intermediate (OMIM:619816, 1/1)
- KRT14 (keratin 14): Autosomal dominant generalized epidermolysis bullosa simplex, severe form (ORPHA:79396, occasional)
- KRT16 (keratin 16): pachyonychia congenita 1 (OMIM:167200)
- KRT5 (keratin 5): epidermolysis bullosa simplex 2F, with mottled pigmentation (OMIM:131960); Autosomal dominant generalized epidermolysis bullosa simplex, severe form (ORPHA:79396, occasional)
- KRT6A (keratin 6A): pachyonychia congenita 1 (OMIM:167200)
- KRT83 (keratin 83): erythrokeratodermia variabilis et progressiva 5 (OMIM:617756, 3/4)
- LMNA (lamin A/C): mandibuloacral dysplasia with type A lipodystrophy (OMIM:248370, 1/1)
- LORICRIN (loricrin cornified envelope precursor protein): Keratoderma hereditarium mutilans with ichthyosis (ORPHA:79395, occasional)
- TP63 (tumor protein p63): Rapp-Hodgkin syndrome (OMIM:129400)
- WDR19 (WD repeat domain 19): cranioectodermal dysplasia 4 (OMIM:614378, 1/2)
- ZSWIM6 (zinc finger SWIM-type containing 6): acromelic frontonasal dysostosis (OMIM:603671)

Genes in whose patients this phenotype was looked for and not seen (1):
- KRT14 : epidermolysis bullosa simplex 1D, generalized, intermediate or severe, autosomal recessive (OMIM:601001, 0/2)

Further genes annotated to more specific terms (9):
FZD2, WNT5A, KRT17, KRT6B, DVL3, DVL1, KLHL24, INSR, PLEC

Phenotype: Onychogryphosis
Onychogryphosis is a disorder of nail plate growth that is clinically characterized by an opaque, yellow-brown thickening of the nail plate with associated gross hyperkeratosis, elongation, and increased curvature.
Identifier: HP:0001805
Synonyms: Dystrophic thickened nails; Onychogryposis; Thick nail; Thickened nails
Parent terms: is a Abnormal nail morphology
Child terms with annotated genes: Onychogryphosis of toenails (7); Onychauxis (2); Onychogryphosis of fingernail (9)
